Cowpox virus CPXV206 protein (gene: CPXV206 CDS)
Homo sapiens, Enrichr library Virus-Host PPI P-HIPSTer 2020

Set type: human proteins that interact, or are predicted to interact, with a virus or viral protein
Resource: http://phipster.org/

Genes (271):
DAPK3, MAP3K1, ACVR1, PRKY, PRKCD, CAMKK2, SCYL2, VARS1, CCNA1, BMPR2, UBE2D2, CDK4, PSMD4, CAMK2A, ABL1, TTBK1, HNRNPA2B1, PRKCQ, AKT1, MAPK14, RIPK2, PRKAB1, PLK2, MAP2K7, CCNG1,
CDK1, HSPA8, STK3, CSNK1E, CD180, MAP3K7, ACTA1, BMX, CDK2, MMS19, EGFR, MAPKAPK3, VCP, FYN, FASLG, CALM1, PTK2, LATS2, SIRT1, PLS3, PRKAR2A, CSNK2A2, EZR, PRKCI, HSP90AA1,
CDK5R1, CD8A, MAPK15, MAPKAPK2, YWHAH, HSP90AB1, IRS4, SUB1, UBC, EP300, VRK2, MAP2K4, MAP3K5, CSNK1G3, PAK4, ARPC1B, YWHAZ, TRAF2, CCNE1, AP2A1, ARRB2, PRKACA, STAT1, JAK3, YWHAQ,
UBE2D3, RAD23B, CTR9, PIM1, SRC, CSNK1G1, TUBA4A, MYLK4, MAP3K14, MRPL3, HNRNPA1, YWHAE, COBL, CTDP1, SQSTM1, EPHB1, NEK10, SFN, VCAM1, ALK, ACVRL1, MYLK3, RPS6KA4, BCCIP, CDK5,
EPHB2, HSPA5, UBE3A, PRKCG, GRK2, NEK6, MYC, MAPKAPK5, SGK3, CCNC, TNIK, BARD1, PIK3R1, UBE2D1, FN1, NPM1, MACF1, HNRNPM, SUMO2, PPP1R12A, SUMO1, STK24, LILRB1, ARAF, PRKCB,
AURKA, BRCA1, ILK, CHUK, ADRB2, RPS6KA1, PRKAR1B, SMAD3, JAK1, NDUFA9, CSK, STX3, EVL, STAT3, ITK, GSK3B, PKN1, TRIB3, CTNNB1, BCR, CCND3, ENAH, RPS6KB1, PRKAA1, PKN3,
STK25, EFTUD2, GRK5, MAPK8IP3, NOTCH1, CSNK2B, CDK7, TUBA1A, TGFBR1, STK33, PDPK1, B2M, TSSK6, BRAF, EIF2AK2, RPS2, PFAS, ITGA4, CDK11B, DAAM1, CCL22, PLK1, PRSS3, PHKG2, CAMKK1,
LIMK1, RPL27A, CHEK1, WASF1, ULK2, MAP2K2, IRS2, JAK2, PSMD1, CAB39, CCNP, EIF4A3, PRKACB, SGK2, APP, AURKC, CDKN2A, STK11, GRB2, ABL2, MAP3K3, USP39, TAOK1, MARK2, PKM,
PRKCE, LRRK2, CCL3L1, ACTB, IRAK1, TARS1, TEC, NEDD4, ATM, MAPK8IP1, CSNK1D, CCND1, CCNB1, FRS2, CSNK1A1L, PDPK2P, SRPK2, UBD, RPS6KL1, NCOR2, HSPA4, TRIM28, TTN, BAG3, MAPK3,
CSNK2A1, PRDX1, TUBA1C, ESR1, YWHAG, PRKCA, GCHFR, DAPK2, MKNK1, LYN, SRPK1, TUBA3C, YWHAB, HDAC1, ELAVL1, CSNK1G2, CDK5R2, CDK9, ULK1, DIAPH1, MAP3K2, H2AX, RAF1, GCH1, STK26,
PRKCH, PIK3R2, GSK3A, MAPK1, CUL3, PHKG1, IRS1, MAP4K1, PABPC1, CUL1, TP53, CSNK1A1, CCNA2, SOD1, CCL3, MSN, STK32C, MAP3K10, DAPK1, MARK3, PDE4D
